Organism: Drosophila melanogaster
Source: Alliance of Genome Resources curated wild-type expression

Genes expressed here (323):
- Acat2: (embryonic stage 15, RNA in situ); (embryonic stage 14, RNA in situ); 2 more
- Acsx4: (embryonic stage 16, RNA in situ); (embryonic stage 15, RNA in situ); 2 more
- AdamTS-B: (embryonic stage 13, RNA in situ); (embryonic stage 14, RNA in situ); 2 more
- alphaCOP (Coat Protein (coatomer) alpha): (embryonic stage 14, RNA in situ); (embryonic stage 13, RNA in situ); 2 more
- Amph: (embryonic stage 15, RNA in situ); (embryonic stage 13, RNA in situ); 2 more
- AnxB11: (embryonic stage 14, RNA in situ); (embryonic stage 13, RNA in situ); 2 more
- apt: (embryonic stage 14, RNA in situ); (embryonic stage 16, RNA in situ); 2 more
- Asciz: (embryonic stage 13, RNA in situ); (embryonic stage 16, RNA in situ); 2 more
- AsnRS-m (Asparaginyl-tRNA synthetase, mitochondrial): (embryonic stage 16, RNA in situ); (embryonic stage 14, RNA in situ); 2 more
- ASPP: (embryonic stage 16, RNA in situ); (embryonic stage 15, RNA in situ); 2 more
- bab2: (embryonic stage 15, RNA in situ); (embryonic stage 13, RNA in situ); 2 more
- bbg: (embryonic stage 14, RNA in situ); (embryonic stage 15, RNA in situ); 2 more
- BicD: (embryonic stage 15, RNA in situ); (embryonic stage 14, RNA in situ); 2 more
- Blimp-1: (embryonic stage 13, RNA in situ); (embryonic stage 15, RNA in situ); 2 more
- bou: (embryonic stage 16, RNA in situ); (embryonic stage 14, RNA in situ); 2 more
- bowl (brother of odd with entrails limited): (embryonic stage 15, RNA in situ); (embryonic stage 14, RNA in situ); 2 more
- btsz: (embryonic stage 15, RNA in situ); (embryonic stage 16, RNA in situ); 2 more
- Cad74A: (embryonic stage 13, RNA in situ); (embryonic stage 16, RNA in situ); 2 more
- Cad96Ca: (embryonic stage 14, RNA in situ); (embryonic stage 13, RNA in situ); 2 more
- Ccdc85: (embryonic stage 16, RNA in situ); (embryonic stage 15, RNA in situ); 2 more
- CCT3: (embryonic stage 13, RNA in situ); (embryonic stage 14, RNA in situ); 2 more
- Cda5 (Chitin deacetylase-like 5): (embryonic stage 13, RNA in situ); (embryonic stage 15, RNA in situ); 2 more
- CG10171: (embryonic stage 14, RNA in situ); (embryonic stage 15, RNA in situ); 2 more
- CG10211: (embryonic stage 14, RNA in situ); (embryonic stage 15, RNA in situ); 2 more
- CG10413: (embryonic stage 13, RNA in situ); (embryonic stage 16, RNA in situ); 2 more
- CG10657: (embryonic stage 13, RNA in situ); (embryonic stage 15, RNA in situ); 2 more
- CG10936: (embryonic stage 14, RNA in situ); (embryonic stage 13, RNA in situ); 2 more
- CG10939: (embryonic stage 16, RNA in situ); (embryonic stage 13, RNA in situ); 2 more
- CG1103: (embryonic stage 13, RNA in situ); (embryonic stage 16, RNA in situ); 2 more
- CG11069: (embryonic stage 16, RNA in situ); (embryonic stage 13, RNA in situ); 2 more
- CG11089: (embryonic stage 13, RNA in situ); (embryonic stage 15, RNA in situ); 2 more
- CG11275: (embryonic stage 15, RNA in situ); (embryonic stage 16, RNA in situ); 2 more
- CG11790 (uncharacterized protein): (embryonic stage 13, RNA in situ); (embryonic stage 14, RNA in situ); 2 more
- CG12075: (embryonic stage 14, RNA in situ); (embryonic stage 16, RNA in situ); 2 more
- CG12384: (embryonic stage 16, RNA in situ); (embryonic stage 15, RNA in situ); 2 more
- CG12581: (embryonic stage 14, RNA in situ); (embryonic stage 16, RNA in situ); 2 more
- CG13217: (embryonic stage 15, RNA in situ); (embryonic stage 13, RNA in situ); 2 more
- CG13252 (uncharacterized protein): (embryonic stage 16, RNA in situ); (embryonic stage 14, RNA in situ); 2 more
- CG13297: (embryonic stage 13, RNA in situ); (embryonic stage 14, RNA in situ); 2 more
- CG13300: (embryonic stage 15, RNA in situ); (embryonic stage 13, RNA in situ); 2 more
- CG13506: (embryonic stage 13, RNA in situ); (embryonic stage 16, RNA in situ); 2 more
- CG13607: (embryonic stage 13, RNA in situ); (embryonic stage 15, RNA in situ); 2 more
- CG13631: (embryonic stage 16, RNA in situ); (embryonic stage 15, RNA in situ); 2 more
- CG13875: (embryonic stage 15, RNA in situ); (embryonic stage 14, RNA in situ); 2 more
- CG14107 (uncharacterized protein): (embryonic stage 14, RNA in situ); (embryonic stage 15, RNA in situ); 2 more
- CG14356: (embryonic stage 16, RNA in situ); (embryonic stage 13, RNA in situ); 2 more
- CG14511: (embryonic stage 14, RNA in situ); (embryonic stage 15, RNA in situ); 2 more
- CG14626: (embryonic stage 16, RNA in situ); (embryonic stage 14, RNA in situ); 2 more
- CG14860: (embryonic stage 13, RNA in situ); (embryonic stage 16, RNA in situ); 2 more
- CG14866: (embryonic stage 16, RNA in situ); (embryonic stage 13, RNA in situ); 2 more
- CG14960 (uncharacterized protein): (embryonic stage 14, RNA in situ); (embryonic stage 16, RNA in situ); 2 more
- CG14995: (embryonic stage 16, RNA in situ); (embryonic stage 14, RNA in situ); 2 more
- CG16786: (embryonic stage 13, RNA in situ); (embryonic stage 15, RNA in situ); 2 more
- CG17032 (uncharacterized protein): (embryonic stage 14, RNA in situ); (embryonic stage 13, RNA in situ); 2 more
- CG17104: (embryonic stage 15, RNA in situ); (embryonic stage 13, RNA in situ); 2 more
- CG17121: (embryonic stage 13, RNA in situ); (embryonic stage 16, RNA in situ); 2 more
- CG17272: (embryonic stage 16, RNA in situ); (embryonic stage 15, RNA in situ); 2 more
- CG17321: (embryonic stage 13, RNA in situ); (embryonic stage 15, RNA in situ); 2 more
- CG17549: (embryonic stage 13, RNA in situ); (embryonic stage 16, RNA in situ); 2 more
- CG17600 (uncharacterized protein): (embryonic stage 14, RNA in situ); (embryonic stage 15, RNA in situ); 2 more
- CG17786: (embryonic stage 16, RNA in situ); (embryonic stage 14, RNA in situ); 2 more
- CG2150: (embryonic stage 14, RNA in situ); (embryonic stage 15, RNA in situ); 2 more
- CG2157: (embryonic stage 13, RNA in situ); (embryonic stage 15, RNA in situ); 2 more
- CG30440: (embryonic stage 16, RNA in situ); (embryonic stage 15, RNA in situ); 2 more
- CG31036: (embryonic stage 16, RNA in situ); (embryonic stage 15, RNA in situ); 2 more
- CG31038: (embryonic stage 13, RNA in situ); (embryonic stage 15, RNA in situ); 2 more
- CG31121 (uncharacterized protein): (embryonic stage 16, RNA in situ); (embryonic stage 14, RNA in situ); 2 more
- CG31344: (embryonic stage 16, RNA in situ); (embryonic stage 13, RNA in situ); 2 more
- CG31381: (embryonic stage 13, RNA in situ); (embryonic stage 14, RNA in situ); 2 more
- CG31808: (embryonic stage 13, RNA in situ); (embryonic stage 15, RNA in situ); 2 more
- CG32694: (embryonic stage 14, RNA in situ); (embryonic stage 15, RNA in situ); 2 more
- CG32855: (embryonic stage 15, RNA in situ); (embryonic stage 14, RNA in situ); 2 more
- CG33672: (embryonic stage 13, RNA in situ); (embryonic stage 14, RNA in situ); 2 more
- CG3376: (embryonic stage 16, RNA in situ); (embryonic stage 13, RNA in situ); 2 more
- CG3842: (embryonic stage 15, RNA in situ); (embryonic stage 14, RNA in situ); 2 more
- CG41520: (embryonic stage 16, RNA in situ); (embryonic stage 15, RNA in situ); 2 more
- CG42268: (embryonic stage 16, RNA in situ); (embryonic stage 13, RNA in situ); 2 more
- CG42673: (embryonic stage 15, RNA in situ); (embryonic stage 14, RNA in situ); 2 more
- CG43366: (embryonic stage 16, RNA in situ); (embryonic stage 15, RNA in situ); 2 more
- CG43386: (embryonic stage 16, RNA in situ); (embryonic stage 15, RNA in situ); 2 more
- CG44085 (uncharacterized protein): (embryonic stage 16, RNA in situ); (embryonic stage 14, RNA in situ); 2 more
- CG4440 (uncharacterized protein): (embryonic stage 14, RNA in situ); (embryonic stage 16, RNA in situ); 2 more
- CG45064 (uncharacterized protein): (embryonic stage 15, RNA in situ); (embryonic stage 13, RNA in situ); 2 more
- CG45065: (embryonic stage 13, RNA in situ); (embryonic stage 14, RNA in situ); 2 more
- CG4612 (uncharacterized protein): (embryonic stage 13, RNA in situ); (embryonic stage 14, RNA in situ); 2 more
- CG4702: (embryonic stage 15, RNA in situ); (embryonic stage 14, RNA in situ); 2 more
- CG5541: (embryonic stage 16, RNA in situ); (embryonic stage 15, RNA in situ); 2 more
- CG5885: (embryonic stage 16, RNA in situ); (embryonic stage 15, RNA in situ); 2 more
- CG5928: (embryonic stage 15, RNA in situ); (embryonic stage 16, RNA in situ); 2 more
- CG6739: (embryonic stage 16, RNA in situ); (embryonic stage 15, RNA in situ); 2 more
- CG6847: (embryonic stage 16, RNA in situ); (embryonic stage 15, RNA in situ); 2 more
- CG7080: (embryonic stage 13, RNA in situ); (embryonic stage 14, RNA in situ); 2 more
- CG7299: (embryonic stage 15, RNA in situ); (embryonic stage 16, RNA in situ); 2 more
- CG7432: (embryonic stage 16, RNA in situ); (embryonic stage 13, RNA in situ); 2 more
- CG7675: (embryonic stage 15, RNA in situ); (embryonic stage 14, RNA in situ); 2 more
- CG7724: (embryonic stage 15, RNA in situ); (embryonic stage 14, RNA in situ); 2 more
- CG8001 (uncharacterized protein): (embryonic stage 16, RNA in situ); (embryonic stage 15, RNA in situ); 2 more
- CG8089: (embryonic stage 16, RNA in situ); (embryonic stage 15, RNA in situ); 2 more
- CG8180: (embryonic stage 13, RNA in situ); (embryonic stage 16, RNA in situ); 2 more
- CG8249: (embryonic stage 13, RNA in situ); (embryonic stage 15, RNA in situ); 2 more
- CG8303: (embryonic stage 16, RNA in situ); (embryonic stage 13, RNA in situ); 2 more
- CG8547: (embryonic stage 15, RNA in situ); (embryonic stage 13, RNA in situ); 2 more
- CG8668: (embryonic stage 14, RNA in situ); (embryonic stage 16, RNA in situ); 2 more
- CG9300: (embryonic stage 16, RNA in situ); (embryonic stage 14, RNA in situ); 2 more
- CG9302: (embryonic stage 14, RNA in situ); (embryonic stage 13, RNA in situ); 2 more
- CG9628: (embryonic stage 15, RNA in situ); (embryonic stage 13, RNA in situ); 2 more
- CG9691: (embryonic stage 16, RNA in situ); (embryonic stage 15, RNA in situ); 2 more
- CG9747: (embryonic stage 15, RNA in situ); (embryonic stage 13, RNA in situ); 2 more
- chas: (embryonic stage 15, RNA in situ); (embryonic stage 16, RNA in situ); 2 more
- ChLD3 (Chitin and LDLR binding deacetylase 3): (embryonic stage 16, RNA in situ); (embryonic stage 15, RNA in situ); 2 more
- Cht10: (embryonic stage 13, RNA in situ); (embryonic stage 14, RNA in situ); 2 more
- ckn: (embryonic stage 13, RNA in situ); (embryonic stage 16, RNA in situ); 2 more
- cnc: (embryonic stage 16, RNA in situ); (embryonic stage 13, RNA in situ); 2 more
- cold (coiled): (embryonic stage 16, RNA in situ); (embryonic stage 15, RNA in situ); 2 more
- comm2: (embryonic stage 14, RNA in situ); (embryonic stage 16, RNA in situ); 2 more
- Cont: (embryonic stage 13, RNA in situ); (embryonic stage 15, RNA in situ); 2 more
- Coop: (embryonic stage 15, RNA in situ); (embryonic stage 13, RNA in situ); 2 more
- cora: (embryonic stage 16, RNA in situ); (embryonic stage 15, RNA in situ); 2 more
- Cpr50Cb (Cuticular protein 50Cb): (embryonic stage 13, RNA in situ); (embryonic stage 14, RNA in situ); 2 more
- Cpr56F (Cuticular protein 56F): (embryonic stage 16, RNA in situ); (embryonic stage 14, RNA in situ); 2 more
- Cpr62Bc: (embryonic stage 13, RNA in situ); (embryonic stage 14, RNA in situ); 2 more
- Cpr65Av: (embryonic stage 15, RNA in situ); (embryonic stage 14, RNA in situ); 2 more
- Cpr66D (Cuticular protein 66D): (embryonic stage 14, RNA in situ); (embryonic stage 15, RNA in situ); 2 more
- crim: (embryonic stage 15, RNA in situ); (embryonic stage 13, RNA in situ); 2 more
- croc: (embryonic stage 16, RNA in situ); (embryonic stage 13, RNA in situ); 2 more
- crok (crooked): (embryonic stage 13, RNA in situ); (embryonic stage 14, RNA in situ); 2 more
- cwo: (embryonic stage 15, RNA in situ); (embryonic stage 16, RNA in situ); 2 more
- Cyp18a1: (embryonic stage 16, RNA in situ); (embryonic stage 13, RNA in situ); 2 more
- Cyp301a1: (embryonic stage 16, RNA in situ); (embryonic stage 14, RNA in situ); 2 more
- Cyp305a1: (embryonic stage 13, RNA in situ); (embryonic stage 15, RNA in situ); 2 more
- Cyp49a1: (embryonic stage 16, RNA in situ); (embryonic stage 15, RNA in situ); 2 more
- D: (embryonic stage 14, RNA in situ); (embryonic stage 13, RNA in situ); 2 more
- dar1: (embryonic stage 16, RNA in situ); (embryonic stage 14, RNA in situ); 2 more
- Delta: (embryonic stage 16, RNA in situ); (embryonic stage 15, RNA in situ); 2 more
- disco: (embryonic stage 13, RNA in situ); (embryonic stage 16, RNA in situ); 2 more
- dlp: (embryonic stage 15, RNA in situ); (embryonic stage 13, RNA in situ); 2 more
- Doc1: (embryonic stage 14, RNA in situ); (embryonic stage 15, RNA in situ); 2 more
- Dp1: (embryonic stage 13, RNA in situ); (embryonic stage 15, RNA in situ); 2 more
- drm (drumstick): (embryonic stage 16, RNA in situ); (embryonic stage 13, RNA in situ); 2 more
- dsx-c73A: (embryonic stage 14, RNA in situ); (embryonic stage 16, RNA in situ); 2 more
- Dyro: (embryonic stage 16, RNA in situ); (embryonic stage 13, RNA in situ); 2 more
- dysf: (embryonic stage 13, RNA in situ); (embryonic stage 14, RNA in situ); 2 more
- E(spl)m2-BFM: (embryonic stage 15, RNA in situ); (embryonic stage 16, RNA in situ); 2 more
- E(spl)m7-HLH (Enhancer of split m7, helix-loop-helix): (embryonic stage 13, RNA in situ); (embryonic stage 16, RNA in situ); 2 more
- E(spl)mbeta-HLH: (embryonic stage 16, RNA in situ); (embryonic stage 13, RNA in situ); 2 more
- EbpIII: (embryonic stage 14, RNA in situ); (embryonic stage 15, RNA in situ); 2 more
- ed: (embryonic stage 13, RNA in situ); (embryonic stage 15, RNA in situ); 2 more
- Egfrap: (embryonic stage 16, RNA in situ); (embryonic stage 15, RNA in situ); 2 more
- egl: (embryonic stage 14, RNA in situ); (embryonic stage 15, RNA in situ); 2 more
- eIF2Bdelta: (embryonic stage 15, RNA in situ); (embryonic stage 14, RNA in situ); 2 more
- Elovl7: (embryonic stage 13, RNA in situ); (embryonic stage 14, RNA in situ); 2 more
- emp: (embryonic stage 14, RNA in situ); (embryonic stage 15, RNA in situ); 2 more
- en: (embryonic stage 15, RNA in situ); (embryonic stage 13, RNA in situ); 2 more
- eRF3: (embryonic stage 15, RNA in situ); (embryonic stage 13, RNA in situ); 2 more
- ergic53 (ergic53): (embryonic stage 15, RNA in situ); (embryonic stage 13, RNA in situ); 2 more
- ERp60: (embryonic stage 14, RNA in situ); (embryonic stage 13, RNA in situ); 2 more
- Exn: (embryonic stage 13, RNA in situ); (embryonic stage 16, RNA in situ); 2 more
- Fatp1: (embryonic stage 15, RNA in situ); (embryonic stage 14, RNA in situ); 2 more
- Fatp2: (embryonic stage 13, RNA in situ); (embryonic stage 15, RNA in situ); 2 more
- Fbxl7: (embryonic stage 13, RNA in situ); (embryonic stage 15, RNA in situ); 2 more
- fd102C: (embryonic stage 14, RNA in situ); (embryonic stage 16, RNA in situ); 2 more
- Fdx2: (embryonic stage 15, RNA in situ); (embryonic stage 16, RNA in situ); 2 more
- fj: (embryonic stage 14, RNA in situ); (embryonic stage 15, RNA in situ); 2 more
- fng: (embryonic stage 16, RNA in situ); (embryonic stage 13, RNA in situ); 2 more
- for: (embryonic stage 15, RNA in situ); (embryonic stage 13, RNA in situ); 2 more
- foxo: (embryonic stage 15, RNA in situ); (embryonic stage 16, RNA in situ); 2 more
- ft: (embryonic stage 16, RNA in situ); (embryonic stage 14, RNA in situ); 2 more
- Gbs-70E: (embryonic stage 14, RNA in situ); (embryonic stage 15, RNA in situ); 2 more
- Gdap1: (embryonic stage 15, RNA in situ); (embryonic stage 13, RNA in situ); 2 more
- Gdi: (embryonic stage 15, RNA in situ); (embryonic stage 16, RNA in situ); 2 more
- geko: (embryonic stage 14, RNA in situ); (embryonic stage 16, RNA in situ); 2 more
- Gfat2: (embryonic stage 15, RNA in situ); (embryonic stage 13, RNA in situ); 2 more
- GILT1: (embryonic stage 13, RNA in situ); (embryonic stage 14, RNA in situ); 2 more
- GlcAT-I: (embryonic stage 13, RNA in situ); (embryonic stage 14, RNA in situ); 2 more
- Gld: (embryonic stage 16, RNA in situ); (embryonic stage 14, RNA in situ); 2 more
- grn: (embryonic stage 13, RNA in situ); (embryonic stage 14, RNA in situ); 2 more
- grnd: (embryonic stage 16, RNA in situ); (embryonic stage 15, RNA in situ); 2 more
- Grp170: (embryonic stage 15, RNA in situ); (embryonic stage 13, RNA in situ); 2 more
- GstE6 (Glutathione S transferase E6): (embryonic stage 13, RNA in situ); (embryonic stage 14, RNA in situ); 2 more
- gukh (GUK-holder): (embryonic stage 15, RNA in situ); (embryonic stage 14, RNA in situ); 2 more
- Hex-A: (embryonic stage 13, RNA in situ); (embryonic stage 16, RNA in situ); 2 more
- Hexo1: (embryonic stage 14, RNA in situ); (embryonic stage 15, RNA in situ); 2 more
- hoka (hoka): (embryonic stage 13, RNA in situ); (embryonic stage 15, RNA in situ); 2 more
- Hr3: (embryonic stage 16, RNA in situ); (embryonic stage 13, RNA in situ); 2 more
- Hr39: (embryonic stage 13, RNA in situ); (embryonic stage 14, RNA in situ); 2 more
- Hr78: (embryonic stage 16, RNA in situ); (embryonic stage 13, RNA in situ); 2 more
- Hsdl2 (Hydroxysteroid dehydrogenase like 2): (embryonic stage 16, RNA in situ); (embryonic stage 15, RNA in situ); 2 more
- ich: (embryonic stage 15, RNA in situ); (embryonic stage 16, RNA in situ); 2 more
- Idh: (embryonic stage 15, RNA in situ); (embryonic stage 14, RNA in situ); 2 more
- ihog: (embryonic stage 15, RNA in situ); (embryonic stage 14, RNA in situ); 2 more
- ImpL1: (embryonic stage 13, RNA in situ); (embryonic stage 14, RNA in situ); 2 more
- in: (embryonic stage 15, RNA in situ); (embryonic stage 13, RNA in situ); 2 more
- inv: (embryonic stage 15, RNA in situ); (embryonic stage 16, RNA in situ); 2 more
- Inx2: (embryonic stage 16, RNA in situ); (embryonic stage 13, RNA in situ); 2 more
- Inx3: (embryonic stage 16, RNA in situ); (embryonic stage 15, RNA in situ); 2 more
- Ip6k: (embryonic stage 14, RNA in situ); (embryonic stage 13, RNA in situ); 2 more
- Kank: (embryonic stage 13, RNA in situ); (embryonic stage 15, RNA in situ); 2 more
- Kdsr: (embryonic stage 15, RNA in situ); (embryonic stage 16, RNA in situ); 2 more
- ken: (embryonic stage 13, RNA in situ); (embryonic stage 16, RNA in situ); 2 more
- kkv: (embryonic stage 16, RNA in situ); (embryonic stage 14, RNA in situ); 2 more
- Klc: (embryonic stage 16, RNA in situ); (embryonic stage 15, RNA in situ); 2 more
- kmr (kramer): (embryonic stage 15, RNA in situ); (embryonic stage 14, RNA in situ); 2 more
- knrl: (embryonic stage 14, RNA in situ); (embryonic stage 15, RNA in situ); 2 more
- KrT95D: (embryonic stage 15, RNA in situ); (embryonic stage 14, RNA in situ); 2 more
- kst: (embryonic stage 16, RNA in situ); (embryonic stage 15, RNA in situ); 2 more
- kune: (embryonic stage 14, RNA in situ); (embryonic stage 16, RNA in situ); 2 more
- LamC: (embryonic stage 16, RNA in situ); (embryonic stage 15, RNA in situ); 2 more
- link: (embryonic stage 13, RNA in situ); (embryonic stage 16, RNA in situ); 2 more
- lqfR: (embryonic stage 16, RNA in situ); (embryonic stage 14, RNA in situ); 2 more
- Meltrin: (embryonic stage 14, RNA in situ); (embryonic stage 16, RNA in situ); 2 more
- mey: (embryonic stage 16, RNA in situ); (embryonic stage 13, RNA in situ); 2 more
- mgl: (embryonic stage 14, RNA in situ); (embryonic stage 16, RNA in situ); 2 more
- MICAL-like (MICAL-like): (embryonic stage 16, RNA in situ); (embryonic stage 15, RNA in situ); 2 more
- mld: (embryonic stage 15, RNA in situ); (embryonic stage 14, RNA in situ); 2 more
- Muc11A: (embryonic stage 15, RNA in situ); (embryonic stage 14, RNA in situ); 2 more
- Mvk: (embryonic stage 14, RNA in situ); (embryonic stage 16, RNA in situ); 2 more
- Myo31DF: (embryonic stage 14, RNA in situ); (embryonic stage 15, RNA in situ); 2 more
- N: (embryonic stage 15, RNA in situ); (embryonic stage 14, RNA in situ); 2 more
- nahoda: (embryonic stage 15, RNA in situ); (embryonic stage 16, RNA in situ); 2 more
- NC2beta: (embryonic stage 14, RNA in situ); (embryonic stage 15, RNA in situ); 2 more
- neo: (embryonic stage 13, RNA in situ); (embryonic stage 15, RNA in situ); 2 more
- Nep2 (Neprilysin 2): (embryonic stage 16, RNA in situ); (embryonic stage 13, RNA in situ); 2 more
- NHP2: (embryonic stage 13, RNA in situ); (embryonic stage 15, RNA in situ); 2 more
- Nost: (embryonic stage 13, RNA in situ); (embryonic stage 16, RNA in situ); 2 more
- nrv1: (embryonic stage 16, RNA in situ); (embryonic stage 14, RNA in situ); 2 more
- Nt5b: (embryonic stage 13, RNA in situ); (embryonic stage 14, RNA in situ); 2 more
- nub: (embryonic stage 15, RNA in situ); (embryonic stage 16, RNA in situ); 2 more
- nyo: (embryonic stage 13, RNA in situ); (embryonic stage 14, RNA in situ); 2 more
- Oatp33Eb: (embryonic stage 16, RNA in situ); (embryonic stage 14, RNA in situ); 2 more
- Obp56a: (embryonic stage 13, RNA in situ); (embryonic stage 14, RNA in situ); 2 more
- obst-A: (embryonic stage 13, RNA in situ); (embryonic stage 16, RNA in situ); 2 more
- ogre: (embryonic stage 13, RNA in situ); (embryonic stage 14, RNA in situ); 2 more
- Optix: (embryonic stage 16, RNA in situ); (embryonic stage 14, RNA in situ); 2 more
- Osi17: (embryonic stage 13, RNA in situ); (embryonic stage 15, RNA in situ); 2 more
- Osi2: (embryonic stage 16, RNA in situ); (embryonic stage 13, RNA in situ); 2 more
- Osi24: (embryonic stage 15, RNA in situ); (embryonic stage 16, RNA in situ); 2 more
- pasi1: (embryonic stage 14, RNA in situ); (embryonic stage 13, RNA in situ); 2 more
- pdgy: (embryonic stage 13, RNA in situ); (embryonic stage 15, RNA in situ); 2 more
- Pex11c: (embryonic stage 13, RNA in situ); (embryonic stage 15, RNA in situ); 2 more
- Pgant1: (embryonic stage 16, RNA in situ); (embryonic stage 14, RNA in situ); 2 more
- Pgant7: (embryonic stage 14, RNA in situ); (embryonic stage 16, RNA in situ); 2 more
- pip: (embryonic stage 14, RNA in situ); (embryonic stage 16, RNA in situ); 2 more
- Pld: (embryonic stage 16, RNA in situ); (embryonic stage 14, RNA in situ); 2 more
- ple: (embryonic stage 13, RNA in situ); (embryonic stage 15, RNA in situ); 2 more
- Ppa: (embryonic stage 14, RNA in situ); (embryonic stage 15, RNA in situ); 2 more
- PpD3: (embryonic stage 16, RNA in situ); (embryonic stage 14, RNA in situ); 2 more
- prage: (embryonic stage 13, RNA in situ); (embryonic stage 16, RNA in situ); 2 more
- pyd: (embryonic stage 16, RNA in situ); (embryonic stage 14, RNA in situ); 2 more
- qsm: (embryonic stage 16, RNA in situ); (embryonic stage 13, RNA in situ); 2 more
- qua: (embryonic stage 16, RNA in situ); (embryonic stage 13, RNA in situ); 2 more
- Rab23: (embryonic stage 13, RNA in situ); (embryonic stage 15, RNA in situ); 2 more
- rau: (embryonic stage 16, RNA in situ); (embryonic stage 13, RNA in situ); 2 more
- RhoGEF64C: (embryonic stage 16, RNA in situ); (embryonic stage 13, RNA in situ); 2 more
- RhoU: (embryonic stage 14, RNA in situ); (embryonic stage 15, RNA in situ); 2 more
- rib: (embryonic stage 14, RNA in situ); (embryonic stage 15, RNA in situ); 2 more
- RnrS: (embryonic stage 13, RNA in situ); (embryonic stage 15, RNA in situ); 2 more
- rols: (embryonic stage 14, RNA in situ); (embryonic stage 16, RNA in situ); 2 more
- Rop (Ras opposite): (embryonic stage 15, RNA in situ); (embryonic stage 14, RNA in situ); 2 more
- RpL3: (embryonic stage 13, RNA in situ); (embryonic stage 16, RNA in situ); 2 more
- Rsod: (embryonic stage 16, RNA in situ); (embryonic stage 15, RNA in situ); 2 more
- Rtnl1: (embryonic stage 15, RNA in situ); (embryonic stage 13, RNA in situ); 2 more
- SAK (Sak kinase): (embryonic stage 13, RNA in situ); (embryonic stage 14, RNA in situ); 2 more
- Sans: (embryonic stage 15, RNA in situ); (embryonic stage 14, RNA in situ); 2 more
- Sarm (Sterile alpha and Armadillo motif): (embryonic stage 14, RNA in situ); (embryonic stage 13, RNA in situ); 2 more
- scrib: (embryonic stage 13, RNA in situ); (embryonic stage 16, RNA in situ); 2 more
- scro (scarecrow): (embryonic stage 16, RNA in situ); (embryonic stage 13, RNA in situ); 2 more
- Sec24CD: (embryonic stage 14, RNA in situ); (embryonic stage 16, RNA in situ); 2 more
- Sec61alpha (Sec61 alpha subunit): (embryonic stage 13, RNA in situ); (embryonic stage 15, RNA in situ); 2 more
- Sema5c: (embryonic stage 14, RNA in situ); (embryonic stage 15, RNA in situ); 2 more
- shg: (embryonic stage 15, RNA in situ); (embryonic stage 13, RNA in situ); 2 more
- Shrm: (embryonic stage 16, RNA in situ); (embryonic stage 14, RNA in situ); 2 more
- slp1: (embryonic stage 13, RNA in situ); (embryonic stage 15, RNA in situ); 2 more
- slp2: (embryonic stage 13, RNA in situ); (embryonic stage 14, RNA in situ); 2 more
- smash: (embryonic stage 16, RNA in situ); (embryonic stage 15, RNA in situ); 2 more
- Socs36E (Suppressor of cytokine signaling at 36E): (embryonic stage 16, RNA in situ); (embryonic stage 15, RNA in situ); 2 more
- sog: (embryonic stage 13, RNA in situ); (embryonic stage 16, RNA in situ); 2 more
- spir: (embryonic stage 14, RNA in situ); (embryonic stage 15, RNA in situ); 2 more
- Spn100A: (embryonic stage 13, RNA in situ); (embryonic stage 16, RNA in situ); 2 more
- Spn42Da: (embryonic stage 14, RNA in situ); (embryonic stage 13, RNA in situ); 2 more
- Spn42De: (embryonic stage 16, RNA in situ); (embryonic stage 15, RNA in situ); 2 more
- Spn88Ea (Serpin 88Ea): (embryonic stage 13, RNA in situ); (embryonic stage 15, RNA in situ); 2 more
- sprt: (embryonic stage 14, RNA in situ); (embryonic stage 15, RNA in situ); 2 more
- spz5: (embryonic stage 13, RNA in situ); (embryonic stage 16, RNA in situ); 2 more
- Stt3B: (embryonic stage 13, RNA in situ); (embryonic stage 16, RNA in situ); 2 more
- stv: (embryonic stage 14, RNA in situ); (embryonic stage 16, RNA in situ); 2 more
- Tapdelta (Translocon-associated protein delta): (embryonic stage 16, RNA in situ); (embryonic stage 13, RNA in situ); 2 more
- Tdc1: (embryonic stage 14, RNA in situ); (embryonic stage 16, RNA in situ); 2 more
- tkv: (embryonic stage 15, RNA in situ); (embryonic stage 13, RNA in situ); 2 more
- tld: (embryonic stage 13, RNA in situ); (embryonic stage 15, RNA in situ); 2 more
- Tmem214: (embryonic stage 16, RNA in situ); (embryonic stage 13, RNA in situ); 2 more
- Tpc1 (Thiamine pyrophosphate carrier protein 1): (embryonic stage 16, RNA in situ); (embryonic stage 13, RNA in situ); 2 more
- TppII: (embryonic stage 15, RNA in situ); (embryonic stage 13, RNA in situ); 2 more
- tra2: (embryonic stage 15, RNA in situ); (embryonic stage 16, RNA in situ); 2 more
- TRAM: (embryonic stage 14, RNA in situ); (embryonic stage 13, RNA in situ); 2 more
- trn: (embryonic stage 16, RNA in situ); (embryonic stage 15, RNA in situ); 2 more
- trol: (embryonic stage 14, RNA in situ); (embryonic stage 13, RNA in situ); 2 more
- Tsf2 (Transferrin 2): (embryonic stage 14, RNA in situ); (embryonic stage 13, RNA in situ); 2 more
- Tsp: (embryonic stage 15, RNA in situ); (embryonic stage 13, RNA in situ); 2 more
- Tsp42Ea: (embryonic stage 15, RNA in situ); (embryonic stage 14, RNA in situ); 2 more
- Tsp42Ee: (embryonic stage 13, RNA in situ); (embryonic stage 14, RNA in situ); 2 more
- Tsp66E: (embryonic stage 16, RNA in situ); (embryonic stage 14, RNA in situ); 2 more
- Tsp74F: (embryonic stage 14, RNA in situ); (embryonic stage 13, RNA in situ); 2 more
- ttk: (embryonic stage 14, RNA in situ); (embryonic stage 16, RNA in situ); 2 more
- tutl: (embryonic stage 16, RNA in situ); (embryonic stage 13, RNA in situ); 2 more
- tw: (embryonic stage 13, RNA in situ); (embryonic stage 16, RNA in situ); 2 more
- TwdlC: (embryonic stage 16, RNA in situ); (embryonic stage 15, RNA in situ); 2 more
- TwdlE: (embryonic stage 15, RNA in situ); (embryonic stage 13, RNA in situ); 2 more
- Uba5: (embryonic stage 13, RNA in situ); (embryonic stage 14, RNA in situ); 2 more
- Vajk2: (embryonic stage 15, RNA in situ); (embryonic stage 16, RNA in situ); 2 more
- Vajk4: (embryonic stage 15, RNA in situ); (embryonic stage 14, RNA in situ); 2 more
- vari: (embryonic stage 15, RNA in situ); (embryonic stage 16, RNA in situ); 2 more
- Vdup1: (embryonic stage 15, RNA in situ); (embryonic stage 16, RNA in situ); 2 more
- Vsx1: (embryonic stage 16, RNA in situ); (embryonic stage 14, RNA in situ); 2 more
- wg: (embryonic stage 15, RNA in situ); (embryonic stage 16, RNA in situ); 2 more
- Wnt4: (embryonic stage 16, RNA in situ); (embryonic stage 14, RNA in situ); 2 more
- wrm1: (embryonic stage 14, RNA in situ); (embryonic stage 15, RNA in situ); 2 more
- wrm2: (embryonic stage 13, RNA in situ); (embryonic stage 14, RNA in situ); 2 more
- wtrw: (embryonic stage 14, RNA in situ); (embryonic stage 15, RNA in situ); 2 more
- wus (wurst): (embryonic stage 14, RNA in situ); (embryonic stage 15, RNA in situ); 2 more
- Xbp1: (embryonic stage 15, RNA in situ); (embryonic stage 14, RNA in situ); 2 more
- yellow-b (yellow-b): (embryonic stage 15, RNA in situ); (embryonic stage 14, RNA in situ); 2 more
- yellow-e3: (embryonic stage 14, RNA in situ); (embryonic stage 16, RNA in situ); 2 more
- Zasp52: (embryonic stage 13, RNA in situ); (embryonic stage 16, RNA in situ); 2 more

Structure: embryonic epipharynx
Floor of the embryonic pharynx.
Identifier: FBbt:00005614
Parent terms: is a epipharynx; part of embryonic foregut
